Transcription factor: FOXD4L6 (forkhead box D4 like 6)
Species: Homo sapiens
Database: ChEA3 tissue library, heart
Content: genes co-expressed with the factor in samples of this tissue

Co-expressed genes (300):
CICP5 RP5-891H21.5 RP11-677O4.4 BCAP31P2 RP11-321E2.5 IGKV2D-18 AC008280.3 RP11-313E19.1 PRELID2P1 GRXCR1 PRELID3BP4 MRPL35P4 HIGD1AP10 AC009237.5 CTD-2008O4.1 IGLV1-50 OR5J7P AC009491.2 RP11-738O11.13 RP11-68D16.1 CTD-2200P10.1 KRT72 RP11-240E2.2 CTD-2228K2.2 ZNF885P
TRAV33 RP11-125A15.3 RP11-241F15.5 LL22NC03-80A10.11 RP11-1K3.1 RSL24D1P1 DEFA8P RP11-290I21.2 RP11-40H19.1 OR2B11 RP11-537H15.4 AL162151.3 LARP1BP1 IQCB2P RP11-447H19.4 FAM90A3 CTB-167G5.3 C1DP4 IGHV1OR15-6 TAAR6 RPS23P6 CTD-2151L9.2 RP11-178C3.7 RP5-884M20.4 CES1P2
RP1-203P18.1 FTHL18P THEMIS3P NF1P4 PABPN1L RP11-356I18.1 RP11-373N24.2 ELOCP22 BNIP3P18 RP11-46I8.1 RP11-170L3.7 SLC25A31 CH507-216K13.1 AC006960.5 POLR3GP1 OR4N1P RP11-21I4.2 TRIM64B HTR3D FAM170B DUX4L17 H2AC9P OR9G4 RP11-325M4.2 RP11-19P22.10
RPL36P20 GH1 OR13J1 TRAV16 ZDHHC20P4 RP11-81M19.1 MPPE1P1 CTD-3187F8.15 RP11-57B24.2 KB-1562D12.2 TREHP1 SLC25A6P6 LA16C-13E4.3 RP11-144H23.2 Z95114.7 VN1R90P CDRT15P2 RP11-407N8.4 RP11-57G10.1 RP11-269C4.1 TSPY12P RP13-539F13.2 SPINT4 CISD1P1 RAD1P2
RP11-388K12.3 CH507-154B10.3 ART2BP RP11-140I16.2 RP11-451H23.2 RP11-803A13.1 RP4-730D4.1 RP11-505O17.1 ADIPOR1P2 RP11-813N20.2 FABP5P6 AC000081.2 MTND6P20 RP5-831C21.1 TRAJ28 AK4P2 MTATP6P24 RBMY2TP SNRPGP17 RP11-357E16.1 CTD-2224J9.4 GS1-304P7.1 GARIN3 CTD-2320J21.1 MSLNL
SNX19P1 TBC1D3P3 MTCYBP24 TBC1D3P1 LRIT2 TSPY8 AC119403.1 RP1-241P17.7 LSM1P2 PRR13P7 MAGEB1 OR9I2P HSPE1P22 CLPTM1LP1 GS1-466O4.2 KRTAP20-4 MTCO1P52 MTCO2P3 RP11-56P9.4 RP11-876F14.2 CTD-2323K18.3 LL0YNC03-29C1.1 DYTN THAP12P4 RPL36AP13
TPRX2 RP11-295P22.4 AC096553.5 RP11-15D14.2 RP11-632K21.6 KATNBL1P1 RPS29P12 DNM1P24 OR2W4P SIGLEC27P RPL21P38 BPIFB6 TDGP1 RP11-44N12.4 AC016694.2 RP11-166J5.1 RP1-96H9.5 OR13C3 RP11-756P10.1 TRBV10-3 RP11-756P10.7 PRKACG DYNLT3P1 RPL35AP3 HMGN2P21
RP11-136I13.1 IGKV1OR2-118 HIGD1AP1 NEFMP1 AC092580.1 OR7E25P RP11-68I18.2 RP11-1081K18.1 IGKV2OR2-1 TCP10L2 RP11-62C3.10 OR51H2P BARHL2 KIF4CP RP11-326K13.2 OR1S1 DPPA5P4 TSPY2 SPO11 DDX43P3 RP11-544M22.3 RP11-565H13.3 TRAV18 RP11-467P22.5 CICP12
IGKV1D-17 OR4Q1P UQCRBP2 RP11-288D15.1 OR9Q1 BNIP3P33 RP5-1077B9.5 AC006022.4 RP11-51L5.4 RP11-72I8.2 RP11-548B3.3 SNRPGP8 AC004022.7 RP11-206P5.2 HSPE1P14 RPS27P12 CTC-461H2.2 RP11-639E23.1 RP4-738P15.4 PSMC1P6 AC005336.4 RP11-317M22.1 LARP1P1 MTND1P20 IGKV2OR2-10
OR56A5 RP11-68E19.1 BRDTP1 ELOCP11 ELOCP15 ELOCP16 ELOCP8 SNRPCP8 CTD-2336H13.1 CTD-2355J17.2 SPATA31B1P CLDN25 IFNL4P1 SPACA5B UBE2Q2P12 RP11-49G2.4 TARS2P1 SNRPCP14 RP11-383G10.1 RP11-382A18.3 HIGD1AP8 CAPNS1P1 OR12D3 MS4A13 OR1J2
OR2AG1 SSR1P2 PPP1R2P5 OSBPL9P4 AC079305.5 FCRL4 NCSTNP1 RP4-631H13.5 AC063976.1 DUXAP5 LIN28AP1 MRPL48P1 CTD-2012B7.1 RP11-312P21.2 CYP1D1P RP11-613F22.7 DCAF4L2 HSBP1P1 IGLVI-63 RP11-468N14.6 ADAM30 RBMY2OP IGHV1OR21-1 ACTR3BP6 RP11-430C1.2
PPP1R10P1 MAGEB16 HSPA8P13 RFPL4AP6 RP11-666A1.4 AC007881.4 RP4-717I23.2 GS1-309P15.3 RHO AP000797.2 AC009477.7 ASB17 RP11-666O2.1 RP11-973N13.2 WBP1LP8 RP11-147B8.2 RPL30P9 TOMM22P2 AGGF1P6 ALDH7A1P4 RP11-738O11.12 OR1A1 RP11-79C23.1 FABP12 SLC10A5P1
